Gene list: RNA-directed 5'-3' RNA polymerase activity (GO:0003968)
Species: Saccharomyces cerevisiae
Database: YeastEnrichr library GO Molecular Function 2018
Set type: genes annotated to a Gene Ontology molecular function

Genes (12):
- RPB10 (DNA-directed RNA polymerase core subunit RPB10)
- RPB11 (DNA-directed RNA polymerase II core subunit RPB11)
- RPB2 (DNA-directed RNA polymerase II core subunit RPB2)
- RPB3 (DNA-directed RNA polymerase II core subunit RPB3)
- RPB4 (DNA-directed RNA polymerase II subunit RPB4)
- RPB5 (DNA-directed RNA polymerase core subunit RPB5)
- RPB7 (DNA-directed RNA polymerase II subunit RPB7)
- RPB8 (DNA-directed RNA polymerase core subunit RPB8)
- RPB9 (DNA-directed RNA polymerase II core subunit RPB9)
- RPC10 (DNA-directed RNA polymerase core subunit RPC10)
- RPO21 (DNA-directed RNA polymerase II core subunit RPO21)
- RPO26 (DNA-directed RNA polymerase core subunit RPO26)
